# TP53 (tumor protein p53)

Organism: Homo sapiens
Source: ChEA3 tissue library, adipose
Content: genes co-expressed with the factor in samples of this tissue

Co-expressed genes (300):
NDE1, DCPS, APC2, USP11, POLA2, CCNK, THOC6, CDKN3, CEP85, OSMR, CCDC157, LRRC56, MPP2, TCOF1, TERF2, ETV7, PSRC1, HSF2BP, ZNF2, POLR1C, TMEM39B, SSRP1, PAFAH1B3, CFAP20DC, MTCL3,
ARMC7, DHRS13, SMAGP, FHL3, TRAIP, CDC7, SMARCA4, PPIB, POC1A, ZFP64, OIP5, TOE1, DBN1, NUP93, SPAG4, CABYR, TOR2A, ZMYND10, PLEKHA4, AARS1, INCENP, GORASP2, HAUS8, WDR25, GTF2F1,
REEP4, ACOT7, CHD4, KIF24, SMARCC1, MCM6, SENP1, C21orf58, SPA17, PRMT1, KATNB1, PSTPIP2, AUNIP, ZNF282, CDCA7, FOXRED2, GALK1, SLC8A3, ATP6V0C, HYLS1, B4GALNT1, LSM14B, APOBEC3C, ZNF346, CCNE2,
CDC6, SAE1, CCDC136, CDC45, HYOU1, FANCD2, RPL28, PUSL1, CANX, GMDS, KRABD3, EXO1, KRABD1, PRPF4, RFT1, CENPO, TM9SF4, MASTL, GANAB, DDX54, PIP5KL1, PTTG1IP, VAV2, FIP1L1, PCGF2,
ZNF764, VASP, PRKCSH, BCL2L12, PRKCZ, RIBC1, TSLIG1, PMF1-BGLAP, NKX3-1, RFC4, TMEM51, LRRC49, ZNF48, TRIM32, SGF29, DZIP1, RNF122, GTF2IRD1, UBE2Z, GINS1, NFKBIB, CTB-50L17.10, DDIAS, ARHGEF19, PCSK4,
RTN2, RASAL1, ESS2, TTLL4, CDCA7L, AC002310.11, MARK4, DNTTIP1, YARS1, HAGHL, EPN1, APOBEC3H, PPP4C, ZFPM1, EIF4G1, IPO9, TDRD1, LENG1, DRP2, MYO19, SWSAP1, GLMN, C8G, SAAL1, KIF2C,
EPHA2, AC002985.3, NECTIN2, CHURC1-FNTB, CEACAM5, PDIA4, ZNF786, WNK3, MBOAT7, TMEM25, BAIAP2L1, PRCC, HOXB9, TOP1MT, CACNB3, PRR11, TGFB1I1, MYH9, NT5C3AP1, TIMELESS, ARPC4-TTLL3, YWHABP2, GFRA3, PLOD3, PIP5K1A,
PES1, S100A2, ZSWIM4, CTD-2583A14.10, GAL3ST1, MEN1, RP5-874C20.8, SPEM1, B4GALT1, PSME3, MPO, NCOR2, RP11-169K16.8, ATP5MF-PTCD1, RNF183, C6orf118, WFDC9, CCAR2, RBBP8, CTD-2026G22.1, MAEL, RPS16, PYDC1, TBC1D22B, LRWD1,
RP3-369A17.6, KIF3C, FANCI, MROH2B, STYXL1, DHX40P1, MRPL52, MCM2, ABCC4, DNAJB5, CATSPER3, ZBTB49, GBX2, CDK20, TCN1, CERS1, SHROOM2, INMT-MINDY4, SECTM1, KIF23, TRIM28, GABRD, ZFYVE28, PRRG2, CEP19,
LMNB1, TYMS, KCTD5, ZNF200, NOC4L, MCM10, POLD1, SMIM5, KRT17P5, AC008074.1, YBX3, GMPPA, VWA2, EMC1, TSKS, USP39, CAD, CCDC120, TFPT, CPSF4L, BUD31, SGTA, LAMC3, ATP8B3, MEIS3,
RTL10, DPY19L2P3, TG, MED19, MORN1, AIRE, SKA1, LIPT2, PROSER2, ZNF622, CLSPN, CDCA2, EPX, CCDC163, KIF18B, GYPA, PATL1, TTLL11, CCDC15, AURKA, ERCC2, RRBP1, C1QL1, NUP188, RBAK-RBAKDN,
RP11-1365D11.1, RANGAP1, TBATA, POLR3D, FLNA, NPHP4, RMI2, UBE2T, PTTG1, SH2D2A, TRAF3IP2, EBF4, DNMT1, AGBL2, CDT1, NLRP6, MYBL2, LRRC2, ASAP1, C2orf72, RHOC, GPSM1, NDOR1, ZNF213, TOX2
